Disease: Charcot-Marie-Tooth disease type 4B2
Species: Homo sapiens
Database: Orphanet rare diseases and associated genes
Description: A form of Charcot-Marie-Tooth disease type 4 characterized by a severe, early childhood-onset of demyelinating sensorimotor neuropathy, early-onset glaucoma, focally folded myelin sheaths in the peripheral nerves, severely reduced nerve conduction velocities, and the typical CMT phenotype (i.e. distal muscle weakness and atrophy, sensory loss, absence of deep tendon reflexes, and frequent pes cavus). Severe visual impairment leading to visual loss, usually associated with glaucoma, and vocal cord paresis, has also been reported.
Identifier: ORPHA:99956
Parent terms: is a Charcot-Marie-Tooth disease type 4

Associated genes (1):
- SBF2 (SET binding factor 2): disease-causing germline mutation(s), PMID:20301641
